Organism: Homo sapiens
Source: miEAA, miRTarBase mature

microRNAs (2):
- hsa-miR-192-5p
- hsa-miR-215-5p

microRNA set: HSPBAP1
